ketamine
Homo sapiens, DSigDB

Evidence: text mining of abstracts

Genes named with it (65):
- ACHE (acetylcholinesterase (Yt blood group)): PMID 22659472, 22978758, 23472836, 20648205, 22189635, 24683255
- ALB (albumin): PMID 21630018, 24583360, 24604312, 21913523, 23277699
- ARSA (arylsulfatase A): PMID 20470336, 22590936, 22900449, 24174910, 22046702, 23930866
- ARTN (artemin): PMID 22826346, 19579000, 23124710, 23124710, 23124710, 23124710
- ATP8A2 (ATPase phospholipid transporting 8A2): PMID 20163319, 24711834, 22131399, 22027688, 22664778
- AURKB (aurora kinase B): PMID 22041942, 23906767, 21158553, 22985497, 23624023, 24969327
- BAG3 (BAG cochaperone 3): PMID 21596190, 24762955, 21710766, 19910265, 24638739, 20679774
- BCL2 (BCL2 apoptosis regulator): PMID 21056951, 23315866, 19725066, 22393586, 25080915, 23145560
- BDNF-AS (BDNF antisense RNA): PMID 21116850, 24142087, 20338225, 21677641, 23949569, 24839168
- BORA (BORA aurora kinase A activator): PMID 22390879, 24678061, 19853622, 23561394, 23649884, 22300668
- CASP3 (caspase 3): PMID 22222480, 21056951, 22160932, 22635046, 24466768, 24646706
- CFB (complement factor B): PMID 21103748, 22426903, 24011187, 24124482, 24338242, 21492383
- CNR1 (cannabinoid receptor 1): PMID 22504215, 22504215, 24329144, 24329144, 19318283
- CYGB (cytoglobin): PMID 22516044, 23774830, 21716267, 22676424, 24587167, 21508826
- CYP2B6 (cytochrome P450 family 2 subfamily B member 6): PMID 23774830, 23550066, 20444025, 22612619, 21508826, 20609441
- CYP2C8 (cytochrome P450 family 2 subfamily C member 8): PMID 22612619, 22433979, 20609441, 20609441, 20609441, 20609441
- CYREN (cell cycle regulator of NHEJ): PMID 23009959, 21645965, 20821409, 21817137, 23583108, 21256716
- DDR2 (discoidin domain receptor tyrosine kinase 2): PMID 23684180, 22609536, 23876043, 23783065, 20857666, 23713554
- DNASE1L3 (deoxyribonuclease 1L3): PMID 24175493, 20493209, 24284475, 24132898, 24662914, 23408281
- EEF2 (eukaryotic translation elongation factor 2): PMID 21677641, 23710213, 24434007, 23534055, 23062356
- ELK3 (ETS transcription factor ELK3): PMID 24210161, 22036036, 22836372, 22627142, 23392353
- EPHB2 (EPH receptor B2): PMID 19826911, 24819632, 20953701, 23696345, 19823118
- FLVCR1 (FLVCR choline and heme transporter 1): PMID 21215592, 23601257, 20716072, 22379569, 22025947, 24435244
- GCH1 (GTP cyclohydrolase 1): PMID 23202349, 22764597, 21585054, 22178134, 22937133
- GPX1 (glutathione peroxidase 1): PMID 22247008, 24979561, 21796557, 22082826, 20080244, 19678850
- GRIA1 (glutamate ionotropic receptor AMPA type subunit 1): PMID 24909673, 23303054, 22114864, 24520403, 22889863, 24631968
- GRIN2A (glutamate ionotropic receptor NMDA type subunit 2A): PMID 19918184, 21334205, 22666412, 20676612, 24780497, 23864370
- GRIN2B (glutamate ionotropic receptor NMDA type subunit 2B): PMID 21334205, 24301649, 22027237, 21161188, 23303054, 23872376
- GRM2 (glutamate metabotropic receptor 2): PMID 24631484, 23578563, 21956441, 19951716, 24680852, 22640631
- GRM5 (glutamate metabotropic receptor 5): PMID 24552998, 22640631, 20579001, 19933774, 22921929, 21342491
- HBB (hemoglobin subunit beta): PMID 22493122, 22452492, 20966271, 22577050, 22659759, 24876990
- HLP (hyperkeratosis lenticularis perstans): PMID 20163319, 23774830, 23550066, 22500483, 21983822, 21635359
- HTR4 (5-hydroxytryptamine receptor 4): PMID 23880871, 23819924, 23428810, 23479455, 23479455, 24399045
- HTT (huntingtin): PMID 23880871, 23527166, 21367535, 24399045, 24180396, 22401777
- ICAM1 (intercellular adhesion molecule 1): PMID 19760156, 21046505, 23859389, 24567814, 24567814
- IDE (insulin degrading enzyme): PMID 23533250, 24504086, 22325078, 23548331, 23680942, 22271002
- IL10 (interleukin 10): PMID 25063071, 23900245, 21138901, 21817985, 23799521, 19937475
- IL4 (interleukin 4): PMID 25063071, 21795061, 21795061, 22160839, 22074248
- IL6 (interleukin 6): PMID 21929671, 21929671, 22826531, 22826531, 22983102, 22664467
- INS (insulin): PMID 24318937, 20573296, 20487431, 23239861, 22739105, 24285105
- IRF6 (interferon regulatory factor 6): PMID 22041942, 21745244, 23185204, 23595868, 23900245
- ISYNA1 (inositol-3-phosphate synthase 1): PMID 25016490, 23711590, 23660699, 20065760, 24741183, 20452617
- LDHA (lactate dehydrogenase A): PMID 22635046, 21945864, 22354085, 24063085, 20653468, 21277931
- MAPK3 (mitogen-activated protein kinase 3): PMID 22782214, 19826911, 19826911, 22985497, 21692801, 24819632
- MPO (myeloperoxidase): PMID 22678136, 19678850, 24948287, 20452617, 24068264, 23498342
- MTOR (mechanistic target of rapamycin kinase): PMID 22577289, 21907221, 23295207, 22970723, 23337256, 21292242
- NDOR1 (NADPH dependent diflavin oxidoreductase 1): PMID 21886601, 22300668, 20815929, 22300389, 21233494, 24223972
- NGF (nerve growth factor): PMID 25064020, 19490010, 23352746, 21161184, 22937133, 19579000
- OPTN (optineurin): PMID 20185670, 23713554, 21138901, 23799521, 24273279, 23859389
- PDE4A (phosphodiesterase 4A): PMID 21649644, 24563185, 24563185, 22074248, 22074248
- PLXNA3 (plexin A3): PMID 22247380, 21781164, 24604312, 22765650, 22653898, 21757932
- POMC (proopiomelanocortin): PMID 20487431, 24186076, 20445154, 24349401, 23735822, 23735822
- PRCP (prolylcarboxypeptidase): PMID 24678061, 22569573, 21521646, 22385170, 23376021, 24907590
- PVALB (parvalbumin): PMID 21378588, 23486206, 23827228, 21979451, 21094213, 24656783
- REG3A (regenerating family member 3 alpha): PMID 24829883, 22792715, 23124710, 23124710, 23124710
- RHO (rhodopsin): PMID 20840089, 23307964, 20821409, 22743325, 24667861, 22200766
- RNASEH2A (ribonuclease H2 subunit A): PMID 23385040, 20185670, 20185670, 24567814, 24349401
- SGSM3 (small G protein signaling modulator 3): PMID 24174910, 21988809, 20650046, 22063374, 24344783, 20685250
- SHBG (sex hormone binding globulin): PMID 22156410, 22972566, 21319044, 23027419, 23455590
- SLC25A20 (solute carrier family 25 member 20): PMID 21172908, 23114214, 22423006, 23665495, 24140441, 24637258
- SLC6A3 (solute carrier family 6 member 3): PMID 23880871, 22569573, 21277931, 19028835, 22449374, 22449374
- SLC7A1 (solute carrier family 7 member 1): PMID 20600677, 24979561, 21303315, 24384407, 22536214, 22428761
- TNF (tumor necrosis factor): PMID 22983102, 20705789, 21959453, 20017595, 22529516, 23094196
- TP63 (tumor protein p63): PMID 23421859, 19760156, 21150523, 23910822, 22522922, 22949977
- TRAPPC9 (trafficking protein particle complex subunit 9): PMID 24312008, 23958806, 22216265, 23936499, 20666328, 24341411
